GO term: Spemann organizer formation
Species: Sus scrofa
Database: Gene Ontology annotations
Description: Formation of the specialized region on the dorsalmost side of the embryo that acts as the main signaling center establishing the vertebrate body plan.
Identifier: GO:0060061
Synonyms: Spemann's organizer formation; Spemann-Mangold organizer formation
Parent terms: is a anatomical structure formation involved in morphogenesis; part of developmental induction
Aspect: biological process
Evidence codes: IBA biological aspect of ancestor; IEA electronic annotation

Genes annotated directly (2):
- C14H12orf43 (chromosome 14 C12orf43 homolog): involved in, IBA
- WNT1 (Wnt family member 1): involved in, IEA
